detoxification of zinc ion
Caenorhabditis elegans, Gene Ontology annotations

Any process that reduces or removes the toxicity of zinc ion. These include transport of zinc away from sensitive areas and to compartments or complexes whose purpose is sequestration of zinc ion.

Identifier: GO:0010312
Parent terms: is a detoxification of inorganic compound; part of stress response to zinc ion
Aspect: biological process
Evidence codes: IBA biological aspect of ancestor; IMP mutant phenotype

Genes annotated directly (2):
- pcs-1 (Glutathione gamma-glutamylcysteinyltransferase): involved in, IMP PMID:26907254
- cdf-1 (Cation diffusion facilitator family protein 1;Zinc transporter 1): involved in, IBA
